Curcumin
Homo sapiens, Harmonizome dataset CTD Gene-Chemical Interactions

A beta-diketone that is methane in which two of the hydrogens are substituted by feruloyl groups. A natural dyestuff found in the root of Curcuma longa. (Chemical Entities of Biological Interest Ontology, CHEBI_3962)

Link: http://ctdbase.org/detail.go?type=chem&acc=D003474
Set type: chemical
Association: gene-chemical associations by manual literature curation
Measurement: association by literature curation

Genes (334):
ABCB1, ABCC1, ABCC2, ABCC5, ABCG2, ACACA, ACE, ACHE, ACO2, ACTA2, ADIPOQ, AHR, AKR1B1, AKT1, AKT2, ALAD, ALB, ALOX5, AOC1, APAF1, APP, AQP3, AR, ARNT, ATF3,
ATF6, ATM, BAD, BAK1, BAX, BCL2, BCL2L1, BDNF, BID, BIRC2, BIRC3, BIRC5, BSG, CASP12, CASP3, CASP7, CASP8, CASP9, CAT, CBR1, CCAR1, CCL2, CCN2, CCNA2, CCNB1,
CCND1, CCND3, CCNE1, CD14, CD36, CDC25C, CDH1, CDH11, CDK1, CDK2, CDK4, CDK6, CDKN1A, CDKN1B, CDKN2A, CFLAR, CFTR, CHAT, CHEK1, CHEK2, CHUK, CKB, CKM, COL1A1, COL2A1,
CREB1, CREBBP, CRP, CRYAB, CSF1, CSF1R, CTNNB1, CTSB, CTSD, CXCL1, CXCL12, CXCL2, CXCL8, CXCR1, CXCR2, CYCS, CYP1A1, CYP1A2, CYP1B1, CYP24A1, CYP2C9, CYP2E1, CYP3A4, DDIT3, DFFB,
DIABLO, DNMT1, DUSP1, DVL1, EGF, EGFR, EGR1, EIF4EBP1, EIF4G1, ELK1, EP300, ERBB2, ERBB3, ERCC1, ESR1, ETS2, F2, FANCD2, FANCI, FASLG, FGF2, FLT1, FN1, FOS, FOSL1,
FOSL2, FOXA1, FOXO1, GATA2, GCLC, GCLM, GGT1, GLI1, GOT1, GPT, GPX1, GRIA4, GRIN1, GSK3B, GSR, GSTA4, GSTP1, GUSB, H2AX, H3-4, HDAC1, HDAC2, HDAC3, HGF, HIF1A,
HMGB1, HMOX1, HSF1, HSPA1A, HSPA4, HSPB1, ICAM1, IFNA1, IFNAR1, IFNAR2, IFNB1, IFNG, IGF1, IGF1R, IGFBP3, IKBKB, IL10, IL18, IL1A, IL1B, IL2, IL2RA, IL4, IL6, INS,
INSIG2, IRAK1, IRF3, ITGA2B, ITGB1, ITGB3, JAK2, JAK3, JUN, JUNB, JUND, KDR, KEAP1, KLK3, KMT5A, KRAS, LDLR, LIG3, LIG4, MAP2K1, MAP2K2, MAP3K1, MAPK1, MAPK10, MAPK12,
MAPK14, MAPK3, MAPK8, MAPK9, MCL1, MDM2, MECP2, MGMT, MKI67, MMP14, MMP2, MMP7, MMP9, MPO, MST1R, MTOR, MYC, NAIP, NCAM1, NCOA1, NEIL1, NFE2L2, NFKB1, NFKB2, NFKBIA,
NFKBIB, NKX3-1, NOD2, NOS2, NOS3, NOTCH1, NQO1, NR1I2, NR3C1, OGG1, PAK2, PARP1, PCNA, PDGFB, PDGFRB, PDK1, PECAM1, PHB1, PLAU, POLB, PPARD, PPARG, PRKAA1, PRKCA, PRKCD,
PRKCE, PRKCH, PRKDC, PTGES2, PTGS2, PTHLH, RAD51, RAF1, RB1, RELA, REV3L, RPS6, RPS6KB1, RTKN, RUNX2, RXRA, SELE, SELP, SERPINB5, SIM2, SLC16A1, SLC2A2, SMAD3, SMAD4, SMN2,
SNAI2, SOCS5, SOD1, SOD2, SOX9, SP1, SP3, SP4, SRC, STAT1, STAT3, STAT4, STAT5A, STAT5B, SULF1, TCF7L2, TERT, TFRC, TGFB1, TGFBR1, TGFBR2, TH, TIMP1, TIMP2, TLR2,
TLR4, TNF, TNFRSF10A, TNFRSF10B, TNFRSF1A, TNFRSF1B, TNFSF10, TNFSF11, TOP2B, TP53, TPH1, TRAF1, TSC2, TXNRD1, TYMP, UGT1A, UGT1A1, UGT1A10, UGT1A7, UGT1A8, UGT1A9, VDR, VEGFA, VHL, VIP,
VWF, WT1, XAF1, XDH, XIAP, XPO1, XRCC1, XRCC4, YWHAE
